# TORC1 complex

Organism: Xenopus laevis
Source: Gene Ontology annotations
Aspect: cellular component
Evidence codes: IEA electronic annotation

A protein complex that contains at least TOR (target of rapamycin) and Raptor (regulatory-associated protein of TOR), or orthologs of, in complex with other signaling components. Mediates the phosphorylation and activation of S6K. In Saccharomyces, the complex contains Kog1p, Lst8p, Tco89p, and either Tor1p or Tor2p.

Genes annotated directly (2):
- rptor.L (regulatory associated protein of MTOR, complex 1 L homeolog): part of, IEA
- mtor.L (mechanistic target of rapamycin kinase L homeolog): part of, IEA

Identifier: GO:0031931
Synonyms: nutrient sensitive complex; rapamycin and nutrient-sensitive TOR complex; TOR complex 1; TORC 1 complex; TORC1
Parent terms: is a TOR complex
